MOCOS
Homo sapiens, miEAA, miRTarBase mature

microRNAs (22):
- hsa-miR-1226-3p
- hsa-miR-1323
- hsa-miR-143-5p
- hsa-miR-1911-3p
- hsa-miR-215-3p
- hsa-miR-3194-3p
- hsa-miR-335-5p
- hsa-miR-377-5p
- hsa-miR-3944-5p
- hsa-miR-4320
- hsa-miR-4667-3p
- hsa-miR-4733-3p
- hsa-miR-526b-5p
- hsa-miR-541-5p
- hsa-miR-548o-3p
- hsa-miR-5691
- hsa-miR-6086
- hsa-miR-6773-3p
- hsa-miR-6805-3p
- hsa-miR-6854-3p
- hsa-miR-6865-3p
- hsa-miR-6879-3p
